Craniofrontonasal syndrome
Homo sapiens, Enrichr library Jensen DISEASES

Set type: genes associated with a disease
Resource: http://diseases.jensenlab.org/

Genes (12):
- ALX1 (ALX homeobox 1)
- ALX3 (ALX homeobox 3)
- EFNA2 (ephrin A2)
- EFNB1 (ephrin B1)
- EFNB2 (ephrin B2)
- EPHA1 (EPH receptor A1)
- EPHB2 (EPH receptor B2)
- NCK2 (NCK adaptor protein 2)
- OPHN1 (oligophrenin 1)
- PJA1 (praja ring finger ubiquitin ligase 1)
- STARD8 (StAR related lipid transfer domain containing 8)
- XIST (X inactive specific transcript)
